Compound: PMID24900749C1a
Species: Homo sapiens
Database: Probes & Drugs

Targets (9):
- KCNH2 (potassium voltage-gated channel subfamily H member 2): cellular pActivity 4.68
- CSNK2A1 (casein kinase 2 alpha 1): inhibitor; biochemical pActivity 8.0
- CSNK2B (casein kinase 2 beta): biochemical pActivity 8.7
- CDK2 (cyclin dependent kinase 2): biochemical pActivity 5.14
- GSK3B (glycogen synthase kinase 3 beta): biochemical pActivity 5.58
- CSNK2A2 (casein kinase 2 alpha 2): biochemical pActivity 8.7
- HIPK2 (homeodomain interacting protein kinase 2): inhibitor; biochemical pActivity 7.4
- DYRK3 (dual specificity tyrosine phosphorylation regulated kinase 3): inhibitor; biochemical pActivity 7.15
- PIM3 (Pim-3 proto-oncogene, serine/threonine kinase): inhibitor; biochemical pActivity 6.82
